GO term: tRNA-uridine 2-sulfurtransferase activity
Species: Aspergillus nidulans FGSC A4
Database: Gene Ontology annotations
Description: Catalysis of the reaction: AH2 + ATP + S-sulfanyl-L-cysteinyl-[protein] + uridine(34) in tRNA = 2-thiouridine(34) in tRNA + A + AMP + diphosphate + H+ + L-cysteinyl-[protein].
Identifier: GO:0103016
Parent terms: is a sulfurtransferase activity; is a catalytic activity, acting on a tRNA
Aspect: molecular function
Evidence codes: IEA electronic annotation

Genes annotated directly (1):
- ANIA_00450 (putative PP-loop ATPase superfamily protein): contributes to, IEA
